Organism: Homo sapiens
Source: Harmonizome dataset Reactome Pathways 2014
Set type: pathway

Genes (91):
- AGO1 (argonaute RISC component 1)
- AGO3 (argonaute RISC catalytic component 3)
- AGO4 (argonaute RISC component 4)
- BMI1 (BMI1 proto-oncogene, polycomb ring finger)
- CBX2 (chromobox 2)
- CBX4 (chromobox 4)
- CBX6 (chromobox 6)
- CBX8 (chromobox 8)
- CDK4 (cyclin dependent kinase 4)
- CDK6 (cyclin dependent kinase 6)
- CDKN2A (cyclin dependent kinase inhibitor 2A)
- CDKN2B (cyclin dependent kinase inhibitor 2B)
- CDKN2C (cyclin dependent kinase inhibitor 2C)
- CDKN2D (cyclin dependent kinase inhibitor 2D)
- E2F1 (E2F transcription factor 1)
- E2F2 (E2F transcription factor 2)
- E2F3 (E2F transcription factor 3)
- EED (embryonic ectoderm development)
- EZH2 (enhancer of zeste 2 polycomb repressive complex 2 subunit)
- FOS (Fos proto-oncogene, AP-1 transcription factor subunit)
- H2AB1 (H2A.B variant histone 1)
- H2AC14 (H2A clustered histone 14)
- H2AC18 (H2A clustered histone 18)
- H2AC20 (H2A clustered histone 20)
- H2AC4 (H2A clustered histone 4)
- H2AC6 (H2A clustered histone 6)
- H2AC7 (H2A clustered histone 7)
- H2AX (H2A.X variant histone)
- H2AZ1 (H2A.Z variant histone 1)
- H2BC1 (H2B clustered histone 1)
- H2BC11 (H2B clustered histone 11)
- H2BC12 (H2B clustered histone 12)
- H2BC12L (H2B clustered histone 12 like)
- H2BC13 (H2B clustered histone 13)
- H2BC14 (H2B clustered histone 14)
- H2BC15 (H2B clustered histone 15)
- H2BC17 (H2B clustered histone 17)
- H2BC21 (H2B clustered histone 21)
- H2BC26 (H2B clustered histone 26)
- H2BC3 (H2B clustered histone 3)
- H2BC4 (H2B clustered histone 4)
- H2BC5 (H2B clustered histone 5)
- H2BC9 (H2B clustered histone 9)
- H3-3A (H3.3 histone A)
- H3C1 (H3 clustered histone 1)
- H3C15 (H3 clustered histone 15)
- H4C1 (H4 clustered histone 1)
- IFNB1 (interferon beta 1)
- JUN (Jun proto-oncogene, AP-1 transcription factor subunit)
- KDM6B (lysine demethylase 6B)
- MAP2K3 (mitogen-activated protein kinase kinase 3)
- MAP2K4 (mitogen-activated protein kinase kinase 4)
- MAP2K6 (mitogen-activated protein kinase kinase 6)
- MAP2K7 (mitogen-activated protein kinase kinase 7)
- MAP3K5 (mitogen-activated protein kinase kinase kinase 5)
- MAP4K4 (mitogen-activated protein kinase kinase kinase kinase 4)
- MAPK1 (mitogen-activated protein kinase 1)
- MAPK10 (mitogen-activated protein kinase 10)
- MAPK11 (mitogen-activated protein kinase 11)
- MAPK14 (mitogen-activated protein kinase 14)
- MAPK3 (mitogen-activated protein kinase 3)
- MAPK8 (mitogen-activated protein kinase 8)
- MAPK9 (mitogen-activated protein kinase 9)
- MAPKAPK2 (MAPK activated protein kinase 2)
- MAPKAPK3 (MAPK activated protein kinase 3)
- MAPKAPK5 (MAPK activated protein kinase 5)
- MDM2 (MDM2 proto-oncogene)
- MINK1 (misshapen like kinase 1)
- MIR24-1 (microRNA 24-1)
- MIR24-2 (microRNA 24-2)
- MOV10 (Mov10 RNA helicase)
- PHC1 (polyhomeotic homolog 1)
- PHC2 (polyhomeotic homolog 2)
- PHC3 (polyhomeotic homolog 3)
- RBBP4 (RB binding protein 4, chromatin remodeling factor)
- RBBP7 (RB binding protein 7, chromatin remodeling factor)
- RING1 (ring finger protein 1)
- RNF2 (ring finger protein 2)
- RPS27A (ribosomal protein S27a)
- SCMH1 (Scm polycomb group protein homolog 1)
- SUZ12 (SUZ12 polycomb repressive complex 2 subunit)
- TFDP1 (transcription factor Dp-1)
- TNIK (TRAF2 and NCK interacting kinase)
- TNRC6A (trinucleotide repeat containing adaptor 6A)
- TNRC6B (trinucleotide repeat containing adaptor 6B)
- TNRC6C (trinucleotide repeat containing adaptor 6C)
- TP53 (tumor protein p53)
- TXN (thioredoxin)
- UBA52 (ubiquitin A-52 residue ribosomal protein fusion product 1)
- UBB (ubiquitin B)
- UBC (ubiquitin C)

Set: Oxidative Stress Induced Senescence
Link: http://www.reactome.org/PathwayBrowser/#/R-HSA-2559580
